Organism: Mus musculus
Source: Mouse Genome Informatics, Mammalian Phenotype annotations of single-gene genotypes

Genes whose perturbation gives this phenotype (2):
- Hoxb1 (homeobox B1): Hoxb1<tm1Mrc>/Hoxb1<tm1Mrc> PMID:8898234; Hoxb1<tm2Mrc>/Hoxb1<tm2Mrc> PMID:8898234
- Hoxb2 (homeobox B2): Hoxb2<tm1Mrc>/Hoxb2<tm1Mrc> PMID:9012503

Phenotype: abnormal lower lip morphology
any structural anomaly of the muscular fold bounding the opening of the mouth inferiorly
Identifier: MP:0012524
Synonyms: abnormal labium inferius oris morphology; abnormal lower jaw lip morphology
Parent terms: is a abnormal lip morphology
